# R1R_hyp

Organism: Caenorhabditis elegans
Source: Alliance of Genome Resources curated wild-type expression

male tail seam cell, R1 right.

Genes expressed here (1):
- lin-29 (C2H2-type domain-containing protein;Zinc finger transcription factor lin-29): (Nematoda Life Stage, immunohistochemistry) PMID:9986728

Identifier: WBbt:0008044
Parent terms: is a R1_hyp
